Organism: Homo sapiens
Source: Harmonizome dataset GO Biological Process Annotations 2015
Set type: biological process

Genes (116):
EGFR ATP6V0A4 EXT1 CSF1 PLXNB1 CTHRC1 DHX36 FAT4 SLC34A1 SLC26A2 EIF2AK3 BMP8A BPNT2 CDH11 CSGALNACT1 PHOSPHO1 PEX7 IFITM1 GNAS IGSF10 MMP9 NAB2 DMP1 ECM1 CLEC3B
PPARGC1B CHRDL2 PDLIM7 GDF2 FOXC1 SUCO TWSG1 MMP2 SORT1 SP1 SCX ALPL BMP1 TEK RASSF2 AXIN2 RPL38 NAB1 BMP5 THBS3 OSTF1 LTF BMP3 RYR1 PTHLH
CCN2 COL10A1 RHOA MGP TGFB3 SEMA4D CTSK BMP6 GPLD1 SOX9 GPM6B MYF5 NPPC MMP16 SIK3 DSPP DLX5 DDR2 TWIST1 COL13A1 MAPK8 ALOX15 MINPP1 FSTL3 COL11A1
STATH CHRDL1 COL2A1 RUNX3 BMP4 THRA DCHS1 SOST CASR NPR2 FOXC2 TRAF6 MMP13 BMP7 SP3 MN1 MMP14 RIPPLY2 EXT2 TGFB1 MYOG TNFSF11 RUNX2 INPPL1 OSTN
COL1A1 BMP8B FGFR3 TNFRSF11A KAZALD1 BCL2 AHSG STC1 FGF18 MEF2C SPARC RSAD2 HSPG2 ATP6V1B1 MEF2D COL5A2

Gene set: ossification
The formation of bone or of a bony substance, or the conversion of fibrous tissue or of cartilage into bone or a bony substance. (Gene Ontology, GO_0001503)
Link: http://amigo.geneontology.org/amigo/term/GO:0001503
